# negative regulation of microtubule depolymerization

Organism: Gallus gallus
Source: Gene Ontology annotations
Aspect: biological process
Evidence codes: IBA biological aspect of ancestor; IEA electronic annotation

Any process that stops, prevents, or reduces the frequency, rate or extent of microtubule depolymerization; prevention of depolymerization of a microtubule can result from binding by 'capping' at the plus end (e.g. by interaction with another cellular protein of structure) or by exposing microtubules to a stabilizing drug such as taxol.

Genes annotated directly (1):
- APC (APC, WNT signaling pathway regulator): involved in, IBA; IEA

Genes annotated directly: involved in, IEA (12):
ARHGEF2, ATXN7, CIB1, CLASP1, CLASP2, FGF13, HDGFRP3, NAV3, STMN2, TAOK1, TPX2, TTBK2

Genes annotated directly: involved in, IBA (5):
APC2, BMERB1, CAMSAP1, CAMSAP2, CKAP2

Identifier: GO:0007026
Synonyms: down regulation of microtubule depolymerization; down-regulation of microtubule depolymerization; downregulation of microtubule depolymerization; microtubule stabilization; negative regulation of microtubule disassembly
Parent terms: is a negative regulation of microtubule polymerization or depolymerization; is a regulation of microtubule depolymerization; is a negative regulation of protein depolymerization; is a negative regulation of supramolecular fiber organization
Regulates: negatively regulates microtubule depolymerization
